GO term: smooth muscle hypertrophy
Species: Homo sapiens
Database: Gene Ontology annotations
Description: The enlargement or overgrowth of all or part of an organ due to an increase in size of its smooth muscle cells without cell division. Physiological hypertrophy is a normal process during development, and can also occur in mature structures on demand. In the uterus, smooth muscle cells undergo hypertrophy during pregnancy.
Identifier: GO:0014895
Parent terms: is a smooth muscle adaptation; is a muscle hypertrophy
Aspect: biological process
Evidence codes: IEA electronic annotation; ISS sequence or structural similarity

Genes annotated directly (1):
- CYBA (cytochrome b-245 alpha chain): involved in, ISS; IEA
